PMC4460709-1755-8794-8-S2-S5-S1.xlsx-S4 Common Up Tumor DE-Unnamed 1
Homo sapiens, Enrichr library Rummagene signatures

Study: PMC4460709
Set type: gene sets mined from supplementary tables of open-access papers
Resource: https://rummagene.com/

Labelled up (43):
LILRA3, RFPL4AL1, ESM1, ADH4, RFPL3, LILRB1, LILRB5, CYP2C18, RFPL4A, CRHBP, APOF, REG3G, RFPL2, CYP2C9, LILRA6, CR1, C9, INMT, LILRA2, RFPL1, IGF1, PGAM2, CSPG4, FOXD2, ADGRG7,
REG3A, SIGLEC16, VSIG4, GYS2, SIGLEC11, SIGLEC10, LILRB2, LILRA5, RANBP3L, SLC22A1, GDF10, OIT3, UROC1, CYP2C19, CWH43, LILRA1, LILRA4, CR1L
